Organism: Mus musculus
Source: miEAA, miRWalk GO mature

microRNAs (17):
- mmu-miR-136-5p
- mmu-miR-15a-5p
- mmu-miR-17-5p
- mmu-miR-18a-5p
- mmu-miR-19b-3p
- mmu-miR-205-5p
- mmu-miR-20a-5p
- mmu-miR-214-3p
- mmu-miR-216a-5p
- mmu-miR-217-5p
- mmu-miR-21a-5p
- mmu-miR-223-3p
- mmu-miR-25-3p
- mmu-miR-301b-3p
- mmu-miR-324-3p
- mmu-miR-486a-5p
- mmu-miR-541-5p

microRNA set: GO2000060 positive regulation of protein ubiquitination involved in ubiquitin dependent protein catabolic process
